# BL3752 (CBX8)

Organism: Homo sapiens
Source: Harmonizome dataset NURSA Protein Complexes
Set type: protein complex
Association: protein-protein complex associations by identification of protein in complex recovered using IP-MS
Measurement: protein complex by immuno-precipitation followed by mass spectrometry

Genes (276):
RPS3A, RPS3, SMARCB1, TAF15, NUDT5, API5, SCAF11, LUC7L, FNBP4, BORCS6, CBX8, RPL3, PRPF4, TUBB4B, SF3A3, CHD6, TBL1XR1, HDAC1, MIR4453HG, TUBB, DDX5, G3BP1, C4B, TARDBP, GOPC,
EIF4A2, DDX39A, ANLN, RBM12B, FBL, RUVBL1, PLRG1, DHX8, TOP2A, RBM28, CCT2, CNOT1, TOP1, PCBP2, SART1, PRPF6, NDOR1, ESAM, RIF1, PKP3, DKC1, RBMX, PRPF8, DDX21, PRPF40A,
ZC3HAV1, SMARCC2, TCF20, BAG4, POLDIP3, HCFC1, HNRNPR, CCAR2, CPSF6, RRM2, SEC16A, HNRNPD, CARD6, KHDRBS1, VEGFA, ILF2, GTF2I, CHD8, HSPA1L, SF3B2, SF3B3, HMG20A, XPO1, RBM42, DDX50,
NUCLEOLIN, HNRNPA1, USP39, RFC1, YWHAB, RPL6, FIP1L1, RBM17, DIDO1, U2AF2, RAB38, KIF23, CPSF7, HSP90AB1, PAXBP1, DDX3Y, ZGPAT, TUBB6, SNRPA, CCAR1, TIA1, RAVER1, MAGED2, LUC7L2, SEPTIN7,
PRPF31, MDC1, CAPRIN1, CHERP, SYMPK, TUBA1C, RBM6, HNRNPUL1, U2AF1, HSPD1, HNRNPA0, HDAC2, TUBB2A, TTK, EXOSC10, SF3A2, SNRNP40, RFC5, CDC42EP4, TOP1MT, RBM25, DDI2, MYBBP1A, SFPQ, HDLBP,
WTAP, SEPTIN2, IK, PTBP1, EBNA1BP2, HSPA1B, PRPF19, EFTUD2, TOE1, WDR36, DDX23, DDX46, PTPN12, SPACA7, DNAJC8, SRPK1, RPL7, FUS, ZNF318, MAP2K3, HSP90AA1, RPRD2, G3BP2, PDHA2, RUVBL2,
RPL4, PLIN3, SF1, SFSWAP, TPX2, RBBP4, SMARCA4, SUGP1, LUC7L3, YLPM1, SCAF4, HNRNPA2B1, MGA, EIF4A1, CNN2, CCT6A, PPFIBP2, BYSL, PQBP1, PDCD7, PHGDH, DDX42, HNRNPK, PUF60, TOP2B,
SF3B1, PABPC1, NCOA5, SLTM, HNRNPA3, HSPA6, RBM15, RBM5, WDR82, KIF14, HNRNPF, SMU1, PCBP3, PDCD10, TUBA1B, HSPA5, SNRNP200, HSPA8, NONO, DDX3X, DDX17, RFC2, GALNT5, ACTB, DSP,
FKBP15, TFIP11, HNRNPH3, DNAH9, NPM1, MYH9, KIF26B, MKI67, SRSF6, TRIP13, RPL5, RBM39, DDX52, ACTL6A, PCBP1, GTPBP4, EIF4A3, EEF1A1, DHX9, AHNAK, LOC653155, EPM2A, SMARCA5, MATR3, ARAF,
SCAPER, CD2BP2, NUP153, NDRG1, RBM14, RBM10, ACTC1, VIM, SERBP1, SRRM2, PRPF3, RACGAP1, PAXIP1, HSPA2, TCOF1, EEF1A2, HNRNPU, HLTF, COIL, RPSA, RBMXL1, TUBA3E, UBE2Z, CHD4, PRP4K,
XRCC5, DDB1, EWSR1, RFC4, CKAP5, RFC3, ILF3, RCN1, COPS7B, DNAJC17, CDC5L, LAS1L, CCT4, NUMA1, RPS27A, OR2A12, WDR5, SF3A1, U2SURP, CLASP2, RPLP0, HNRNPM, DHX15, SF3B4, MTA2,
GTSE1
